Relations of Homo sapiens LRGUK in curated interaction databases, through Pathway Commons

LRGUK interacts with HOOK2 (IntAct/BioGRID) [PMID 32296183]; PRKN (BioGRID) [PMID 35256949]; SUGT1 (IntAct) [PMID 25036637].
LRGUK is in a complex with HOOK2 (CORUM) [PMID 28003339]; KLC3 (CORUM) [PMID 28003339]; RIMBP3 (CORUM) [PMID 28003339].